Organism: Gallus gallus
Source: Gene Ontology annotations
Aspect: cellular component
Evidence codes: IBA biological aspect of ancestor; IEA electronic annotation

Genes annotated directly (4):
- APOA4 (apolipoprotein A4): part of, IBA; IEA
- CETP (cholesteryl ester transfer protein): part of, IEA; IBA
- APOA5 (apolipoprotein A5): part of, IBA; IEA
- APOA1 (apolipoprotein AI): part of, IBA; IEA

Genes annotated directly: part of, IEA (4):
- SAA (serum amyloid A)
- PLTP (phospholipid transfer protein)
- LCAT (lecithin-cholesterol acyltransferase)
- PLA2G7 (phospholipase A2 group VII)

Further genes annotated to more specific terms (2):
APOC3 CLU

GO term: high-density lipoprotein particle
A lipoprotein particle with a high density (typically 1.063-1.21 g/ml) and a diameter of 5-10 nm that contains APOAs and may contain APOCs and APOE; found in blood and carries lipids from body tissues to the liver as part of the reverse cholesterol transport process.
Identifier: GO:0034364
Synonyms: HDL complex; HDL particle; high-density lipoprotein class complex
Parent terms: is a plasma lipoprotein particle
Child terms with annotated genes: spherical high-density lipoprotein particle (3)
